Organism: Mus musculus
Source: Alliance of Genome Resources curated wild-type expression
Aspect: anatomical structure

Genes expressed here (242):
- Bcl9l (B cell CLL/lymphoma 9-like): (TS17, immunohistochemistry) PMID:25184676
- Sipa1l3: (TS19, RNA in situ) PMID:22323457; (TS17, RNA in situ) PMID:26231217; 1 more
- Eya1: (TS19, RNA in situ) PMID:9006082; (TS20, RNA in situ) PMID:9006082
- Mab21l1 (mab-21-like 1): (TS20, RNA in situ) PMID:10349626
- Pax6: (TS19, RNA in situ) PMID:1687460; (TS19, RNA in situ) PMID:9651501; 11 more
- Maf (MAF bZIP transcription factor): (TS17, RNA in situ) PMID:10383433; (TS19, RNA in situ) PMID:10383433; 9 more
- Ccnb1: (TS20, RT-PCR) PMID:17213798
- Ccnd2: (TS20, RNA in situ) PMID:19449303
- Slit3: (TS20, RNA in situ) PMID:10349621
- Wnt5b: (TS20, RNA in situ) PMID:15053977
- Hspa5: (TS20, immunohistochemistry) PMID:21044701
- Hmx1 (H6 homeobox 1): (TS18, RNA in situ) PMID:15618518; (TS20, RNA in situ) PMID:11091080; 1 more
- Aqp3: (TS19, immunohistochemistry) PMID:38354944
- Spred2: (TS19, knock-in reporter) PMID:20882678
- Col4a1 (collagen, type IV, alpha 1): (TS20, RNA in situ) PMID:7678834; (TS20, immunohistochemistry) PMID:7678834; 1 more
- B3gnt5: (TS18, RNA in situ) PMID:11384981
- Ngf: (TS19, immunohistochemistry) PMID:8907554; (TS17, immunohistochemistry) PMID:8907554
- Atf4: (TS20, immunohistochemistry) PMID:21044701; (TS19, RNA in situ) PMID:10096021; 1 more
- Gli2: (TS17, immunohistochemistry) PMID:19505455
- Cradd: (TS20, knock-in reporter) PMID:15865046
- Gja1: (TS20, immunohistochemistry) PMID:1315676; (TS18, immunohistochemistry) PMID:1315676; 1 more
- Igf2: (TS20, RNA in situ) PMID:19449303
- Plxdc2: (TS19, knock-in reporter) PMID:17280871
- Tob1: (TS19, immunohistochemistry) PMID:38165569
- Sumo1: (TS19, immunohistochemistry) PMID:24706897
- Foxf1: (TS20, knock-in reporter) PMID:12711542
- Ufd1: (TS19, RNA in situ) PMID:9063746
- Hsp90ab1: (TS20, RNA in situ) PMID:8974842
- Trpv4: (TS18, immunohistochemistry) PMID:31229503
- Ptprn: (TS19, RNA in situ) PMID:22323457
- Aldh1a1: (TS20, RNA in situ) PMID:19449303; (TS19, RNA in situ) PMID:11044606
- Fzd10: (TS19, RNA in situ) PMID:18364260; (TS20, RNA in situ) PMID:19056517
- Wnt2b: (TS19, RNA in situ) PMID:18364260
- Runx1: (TS20, RNA in situ) PMID:11180952
- Gad2: (TS19, immunohistochemistry) PMID:17969168
- Hsp90aa1: (TS20, RNA in situ) PMID:8974842
- Daam1: (TS20, RNA in situ) PMID:15533824
- Mdk: (TS17, RNA in situ) PMID:30825522
- Jag1: (TS19, RNA in situ) PMID:9108364; (TS18, immunohistochemistry) PMID:19389370; 1 more
- Sparc: (TS20, RNA in situ) PMID:11180952
- Dkk1: (TS20, RNA in situ) PMID:15053977
- Cdh2 (cadherin 2): (TS20, RNA in situ) PMID:11180952; (TS20, immunohistochemistry) PMID:9240562
- Mafb: (TS20, RT-PCR) PMID:19624757; (TS17, RNA in situ) PMID:10383433; 1 more
- Map3k5 (mitogen-activated protein kinase kinase kinase 5): (TS19, RNA in situ) PMID:17602894
- Slc6a1: (TS19, immunohistochemistry) PMID:18985723
- Usp8: (TS17, immunohistochemistry) PMID:20633544; (TS20, immunohistochemistry) PMID:20633544
- Sap30: (TS20, RNA in situ) PMID:11180952
- Itga2: (TS20, immunohistochemistry) PMID:7521231
- Dcp2: (TS19, immunohistochemistry) PMID:38165569
- Fat4: (TS17, RNA in situ) PMID:30862798; (TS19, RNA in situ) PMID:30862798; 1 more
- Rap1b: (TS19, immunohistochemistry) PMID:26212757
- Tle3: (TS20, RNA in situ) PMID:8989517
- Dkk2: (TS20, RNA in situ) PMID:15053977
- Crim1: (TS19, RNA in situ) PMID:10642437; (TS19, RNA in situ) PMID:10842084; 2 more
- H19: (TS20, RNA in situ) PMID:11180952; (TS20, RNA in situ) PMID:19449303
- Lix1: (TS20, RNA in situ) PMID:12638132
- Memo1: (TS20, RNA in situ) PMID:26746790
- Hs6st2: (TS19, RNA in situ) PMID:15499561
- Dlg1: (TS20, knock-in reporter) PMID:11238884
- Cryba1: (TS20, RT-PCR) PMID:17213798
- Sox1: (TS20, knock-in reporter) PMID:12923295; (TS19, knock-in reporter) PMID:12923295
- Etv1 (ets variant 1): (TS20, RNA in situ) PMID:19449303
- Stat3 (signal transducer and activator of transcription 3): (TS20, immunohistochemistry) PMID:15366002; (TS20, western) PMID:15366002
- Gabbr2: (TS19, immunohistochemistry) PMID:18985723
- Rap1a: (TS19, immunohistochemistry) PMID:26212757
- Igfbp7: (TS20, RT-PCR) PMID:17213798; (TS20, RNA in situ) PMID:21835307
- Rac1: (TS19, immunohistochemistry) PMID:17653061
- Cul5 (cullin 5): (TS19, knock-in reporter) PMID:30269386
- Cadm1: (TS19, RNA in situ) PMID:11711859
- Prickle1: (TS20, RNA in situ) PMID:14516664
- Mafa: (TS20, RT-PCR) PMID:19624757; (TS20, immunohistochemistry) PMID:19624757
- Kmt2c: (TS19, RNA in situ) PMID:16459028; (TS20, RNA in situ) PMID:16459028
- Gja8: (TS20, immunohistochemistry) PMID:30991053; (TS19, immunohistochemistry) PMID:30991053
- Gpr161: (TS19, RNA in situ) PMID:18250320; (TS20, RNA in situ) PMID:18250320
- Six3: (TS19, immunohistochemistry) PMID:16024294; (TS19, RNA in situ) PMID:10473118; 2 more
- Alk (anaplastic lymphoma kinase): (TS20, immunohistochemistry) PMID:16458083; (TS19, immunohistochemistry) PMID:16458083
- Slc6a13: (TS19, immunohistochemistry) PMID:18985723
- Eif2ak3: (TS20, immunohistochemistry) PMID:21044701
- Plat: (TS19, immunohistochemistry) PMID:15978259
- Igf2bp1: (TS20, RT-PCR) PMID:17213798
- Elovl4: (TS19, immunohistochemistry) PMID:15028285; (TS20, immunohistochemistry) PMID:15028285; 1 more
- Cdkn1c: (TS17, RNA in situ) PMID:28196404; (TS18, RNA in situ) PMID:10446277; 4 more
- Hes6: (TS20, RNA in situ) PMID:10851137
- Aldh1a3 (aldehyde dehydrogenase family 1, subfamily A3): (TS17, immunohistochemistry) PMID:12808103
- Sorbs1: (TS20, RNA in situ) PMID:11180952
- Ric8a: (TS20, knock-in reporter) PMID:12971991
- Birc7 (baculoviral IAP repeat-containing 7): (TS20, RNA in situ) PMID:26218911
- Caprin2: (TS20, immunohistochemistry) PMID:19275872; (TS19, immunohistochemistry) PMID:19275872; 2 more
- Npl: (TS20, RNA in situ) PMID:11180952
- Fzd1: (TS19, RNA in situ) PMID:18364260
- Plag1: (TS20, RNA in situ) PMID:16193498
- Bambi: (TS20, RNA in situ) PMID:11165491
- Prox1 (prospero homeobox 1): (TS20, RNA in situ) PMID:7908825; (TS17, immunohistochemistry) PMID:30133047; 5 more
- Bmp7: (TS20, RNA in situ) PMID:19449303
- Capn3: (TS20, RNA in situ) PMID:10330145; (TS20, RNA in situ) PMID:10607827
- Pdgfra: (TS20, immunohistochemistry) PMID:7649812; (TS19, RNA in situ) PMID:1451656; 1 more
- Adamts9: (TS17, RNA in situ) PMID:27687499; (TS19, RNA in situ) PMID:27687499
- Pou2f1: (TS19, immunohistochemistry) PMID:17140559
- Gask1b: (TS20, RNA in situ) PMID:18956345; (TS19, RNA in situ) PMID:22323457; 1 more
- Itgb1: (TS19, immunohistochemistry) PMID:17493607
- Col4a2: (TS20, RNA in situ) PMID:11180952
- Wnt8b: (TS20, RNA in situ) PMID:15053977
- Bsg: (TS20, immunohistochemistry) PMID:15037112
- Eya3: (TS17, RNA in situ) PMID:9006082; (TS19, RNA in situ) PMID:19102749
- Nid1: (TS20, RNA in situ) PMID:7789273; (TS20, immunohistochemistry) PMID:1725162; 1 more
- Palm: (TS20, immunohistochemistry) PMID:15969763
- Fzd3: (TS19, RNA in situ) PMID:18364260; (TS20, RNA in situ) PMID:16487141
- Sema3a: (TS19, RNA in situ) PMID:9204478; (TS20, immunohistochemistry) PMID:21075075
- Rala: (TS20, RNA in situ) PMID:11025226; (TS19, RNA in situ) PMID:11025226
- Sall1: (TS20, knock-in reporter) PMID:30929925; (TS19, RNA in situ) PMID:11404093; 1 more
- Bcl9: (TS17, immunohistochemistry) PMID:25184676
- Rmdn3: (TS20, immunohistochemistry) PMID:18084773
- Mga: (TS20, knock-in reporter) PMID:29066359
- Amelx: (TS20, immunohistochemistry) PMID:19097165
- Trpv1: (TS18, immunohistochemistry) PMID:31229503
- Crygd: (TS19, immunohistochemistry) PMID:30991053; (TS20, RNA in situ) PMID:18385072; 2 more
- S1pr5: (TS19, RNA in situ) PMID:18924241
- Rbm24: (TS19, immunohistochemistry) PMID:30133047; (TS20, RNA in situ) PMID:25217815; 5 more
- Rdh5 (retinol dehydrogenase 5): (TS18, RNA in situ) PMID:9539749
- B3glct: (TS20, RNA in situ) PMID:27687499; (TS19, RNA in situ) PMID:27687499
- Id3: (TS17, RNA in situ) PMID:8989524; (TS20, RNA in situ) PMID:8989524
- Spry2: (TS20, RNA in situ) PMID:11960706
- Tmod1: (TS20, knock-in reporter) PMID:25721257
- Fzd7: (TS20, RNA in situ) PMID:15226823; (TS20, RT-PCR) PMID:17213798
- Esrp1: (TS20, RNA in situ) PMID:23233200
- Acvr1: (TS18, immunohistochemistry) PMID:10704880
- Or52e19b: (TS20, immunohistochemistry) PMID:26116001
- Wnt8a: (TS20, RNA in situ) PMID:15053977; (TS19, RNA in situ) PMID:18364260
- Crebbp (CREB binding protein): (TS19, immunohistochemistry) PMID:17467007
- Nf2: (TS18, immunohistochemistry) PMID:8930405
- P3h3: (TS20, RNA in situ) PMID:19652424
- Piezo1: (TS17, immunohistochemistry) PMID:42628829
- Lama1 (laminin, alpha 1): (TS19, immunohistochemistry) PMID:17676646
- Mcm6: (TS19, immunohistochemistry) PMID:18265020
- D16Ertd472e: (TS20, immunohistochemistry) PMID:27404227
- Sfrp1: (TS20, RNA in situ) PMID:9739103
- Gata3: (TS17, knock-in reporter) PMID:30295986; (TS18, RNA in situ) PMID:15618518; 2 more
- Meis1: (TS18, RNA in situ) PMID:15618518
- Usp9x: (TS20, RNA in situ) PMID:9178254; (TS19, RNA in situ) PMID:9178254
- mt-Co3 (cytochrome c oxidase III, mitochondrial): (TS20, RNA in situ) PMID:11180952
- Wnt7a: (TS20, RNA in situ) PMID:15053977
- Mycn: (TS19, knock-in reporter) PMID:24397388; (TS19, RNA in situ) PMID:8404543
- Etl4: (TS19, knock-in reporter) PMID:16204209
- Gad1: (TS20, RNA in situ) PMID:10931484; (TS19, immunohistochemistry) PMID:17969168
- Rora: (TS18, RNA in situ) PMID:15618518
- Maob: (TS19, RNA in situ) PMID:12900932
- Fras1: (TS20, RNA in situ) PMID:12766769
- Foxe3: (TS17, RNA in situ) PMID:22002806; (TS19, RNA in situ) PMID:17064680; 4 more
- Myg1: (TS20, RNA in situ) PMID:19014353
- Pdia2: (TS20, immunohistochemistry) PMID:21044701
- Col2a1: (TS19, immunohistochemistry) PMID:1879364
- Ccnt2: (TS20, RT-PCR) PMID:17213798
- Aqp5: (TS17, immunohistochemistry) PMID:38354944; (TS19, immunohistochemistry) PMID:38354944
- Cdkn1b: (TS19, immunohistochemistry) PMID:11218061
- Plagl2: (TS20, RNA in situ) PMID:16193498
- Msx2: (TS19, RNA in situ) PMID:1682128; (TS19, RNA in situ) PMID:9207129
- Piezo2: (TS17, immunohistochemistry) PMID:42628829
- Id2: (TS17, RNA in situ) PMID:8989524; (TS20, RNA in situ) PMID:8989524
- Dicer1: (TS20, RT-PCR) PMID:19681134
- Smad1: (TS17, immunohistochemistry) PMID:19505455
- Stra6: (TS20, RNA in situ) PMID:9203140
- Dag1: (TS19, immunohistochemistry) PMID:17676646
- Sumo2: (TS19, immunohistochemistry) PMID:24706897
- Ptch1: (TS20, RNA in situ) PMID:31638440
- Asph: (TS20, immunohistochemistry) PMID:24768550; (TS17, immunohistochemistry) PMID:24768550; 1 more
- Fzd4: (TS20, RT-PCR) PMID:17213798
- Glis3: (TS19, RNA in situ) PMID:14500813
- Cdc42: (TS19, immunohistochemistry) PMID:17653061
- Arid1a (AT-rich interaction domain 1A): (TS20, RNA in situ) PMID:11318604; (TS19, RNA in situ) PMID:11318604; 1 more
- Nhs: (TS20, RNA in situ) PMID:14564667; (TS20, immunohistochemistry) PMID:19447104; 2 more
- Megf9: (TS20, immunohistochemistry) PMID:16981854
- Wnt7b: (TS20, RNA in situ) PMID:11180952; (TS20, RNA in situ) PMID:15053977
- Rhoa: (TS19, immunohistochemistry) PMID:17653061
- Mip: (TS19, immunohistochemistry) PMID:17377981; (TS19, immunohistochemistry) PMID:38354944; 3 more
- Pofut2: (TS19, RNA in situ) PMID:27687499; (TS20, RNA in situ) PMID:27687499
- Tmem40: (TS20, RNA in situ) PMID:11180952
- Vit: (TS19, RNA in situ) PMID:22323457
- Mafg: (TS19, RNA in situ) PMID:36092713; (TS20, RNA in situ) PMID:36092713
- Hspd1: (TS20, RNA in situ) PMID:8974842
- Gtf2ird1: (TS20, immunohistochemistry) PMID:12971990; (TS19, immunohistochemistry) PMID:12971990
- Chd7: (TS20, RNA in situ) PMID:16207732
- Gli3: (TS17, immunohistochemistry) PMID:19505455
- Pcna (proliferating cell nuclear antigen): (TS19, immunohistochemistry) PMID:18265020
- Hectd1: (TS20, knock-in reporter) PMID:17442300
- Cryab: (TS20, immunohistochemistry) PMID:10890982
- Gje1: (TS19, RNA in situ) PMID:18385072; (TS19, RNA in situ) PMID:22323457; 1 more
- Fstl1: (TS20, RNA in situ) PMID:17129766
- Slc7a8: (TS20, RNA in situ) PMID:10610726
- Ctnnb1: (TS17, immunohistochemistry) PMID:25184676
- Dkk3: (TS20, RNA in situ) PMID:15053977; (TS20, RNA in situ) PMID:15527894
- Itga6: (TS19, immunohistochemistry) PMID:1725162; (TS20, RNA in situ) PMID:8573717
- mt-Atp6: (TS20, RNA in situ) PMID:11180952
- Gas1: (TS17, RNA in situ) PMID:11456441
- Ralb: (TS20, RNA in situ) PMID:11025226; (TS19, RNA in situ) PMID:11025226
- Cryaa (crystallin, alpha A): (TS19, immunohistochemistry) PMID:30991053; (TS19, RNA in situ) PMID:17064680; 3 more
- Patj (PATJ, crumbs cell polarity complex component): (TS20, immunohistochemistry) PMID:25636444
- Sumo3: (TS19, immunohistochemistry) PMID:24706897
- Eaf2: (TS20, RNA in situ) PMID:14517999
- Slc16a1: (TS20, immunohistochemistry) PMID:15037112
- Ctsb: (TS18, RNA in situ) PMID:21648018; (TS20, RNA in situ) PMID:21648018
- Jun (Jun proto-oncogene, AP-1 transcription factor subunit): (TS20, immunohistochemistry) PMID:26719333; (TS17, immunohistochemistry) PMID:26719333; 1 more
- Zfp24: (TS20, RNA in situ) PMID:18096443
- Nras (Nras proto-oncogene, GTPase): (TS19, RNA in situ) PMID:15558479
- Dach1: (TS19, immunohistochemistry) PMID:16024294
- Il17rd: (TS20, RNA in situ) PMID:11960706
- Lck: (TS19, immunohistochemistry)
- Mir184: (TS19, RNA in situ) PMID:22367714
- Bmpr1a: (TS20, RNA in situ) PMID:7750489
- Wnt5a: (TS20, RNA in situ) PMID:15053977
- Id1: (TS20, RNA in situ) PMID:8989524; (TS17, RNA in situ) PMID:8989524
- Pitx3 (paired-like homeodomain transcription factor 3): (TS19, immunohistochemistry) PMID:24307298; (TS19, immunohistochemistry) PMID:19007884; 7 more
- Gzf1: (TS20, immunohistochemistry) PMID:28475863
- Ctsd: (TS18, RNA in situ) PMID:21648018
- Slc32a1: (TS19, immunohistochemistry) PMID:18985723
- Plxna1: (TS20, immunohistochemistry) PMID:21075075
- Fat1: (TS17, RNA in situ) PMID:30862798; (TS19, RNA in situ) PMID:30862798; 1 more
- P3h2: (TS20, RNA in situ) PMID:19652424
- Dtna: (TS19, immunohistochemistry) PMID:15261837
- Mfn2: (TS20, RNA in situ) PMID:29367651; (TS19, RNA in situ) PMID:29367651
- Sema6a: (TS19, RNA in situ) PMID:9204478
- Cryg: (TS20, immunohistochemistry) PMID:24307298; (TS20, immunohistochemistry) PMID:36092713; 2 more
- Hspa8: (TS20, RNA in situ) PMID:8974842
- Neo1: (TS19, RNA in situ) PMID:10843775; (TS20, RNA in situ) PMID:10843775
- Sp1: (TS19, immunohistochemistry) PMID:24706897
- Fzd8: (TS19, RNA in situ) PMID:18364260
- Ypel2: (TS19, RNA in situ) PMID:22323457
- Sox2: (TS19, immunohistochemistry) PMID:17140559; (TS19, immunohistochemistry) PMID:24307298; 1 more
- Gabrb3: (TS19, immunohistochemistry) PMID:18985723
- Fam161a: (TS20, RNA in situ) PMID:20705279
- Dlx2: (TS19, immunohistochemistry) PMID:17969168
- Dvl1: (TS20, RNA in situ) PMID:16487141
- Sapcd1 (suppressor APC domain containing 1): (TS19, RNA in situ) PMID:22323457
- Tfap2a: (TS19, immunohistochemistry) PMID:24307298
- Xbp1: (TS20, RT-PCR) PMID:21044701; (TS20, immunohistochemistry) PMID:21044701; 1 more
- Ep300: (TS19, immunohistochemistry) PMID:17467007
- Fscn1: (TS20, RNA in situ) PMID:15465486
- Nrp1 (neuropilin 1): (TS20, immunohistochemistry) PMID:21075075
- Foxj3: (TS20, RNA in situ) PMID:15366017
- Tdrd7: (TS20, RNA in situ) PMID:33665188; (TS20, immunohistochemistry) PMID:33665188
- Atf6: (TS20, immunohistochemistry) PMID:21044701; (TS19, immunohistochemistry) PMID:21044701
- Cdh1: (TS17, knock-in reporter) PMID:15673570; (TS19, knock-in reporter) PMID:15673570; 6 more
- Adamts18: (TS20, RNA in situ) PMID:21862674

Further genes annotated to more specific terms (29):
Tlr7 Hes5 Tube1 Cnn3 Nedd1 Smarcad1 Capn10 Sfrp2 Ano10 Limk1 Bmpr2 Aimp1 Nnat Sgo1 Tubg2 Pcdh15 Nes Sil1 Smad9 Gba1 Tubg1 Pals1 Ano3 Taf10 Edn1
Smad5 Thbs1 Hes3 Mkx

Structure: lens vesicle
Identifier: EMAPA:17163
Parent terms: is a lens primordium; part of eye
Child terms with annotated genes: lens vesicle epithelium (75)
